DIP2A
Homo sapiens, Enrichr library BioPlex 2017

Set type: proteins that physically interact with the named protein or belong to its complex
Resource: http://bioplex.hms.harvard.edu/

Genes (11):
HAVCR2, LPCAT1, RHEX, MANSC1, IL20RA, THBS3, TPCN2, EFNB2, SELE, PTGER3, ZNRD2
